# WAY-628230

Organism: Homo sapiens
Source: Probes & Drugs

Targets (7):
- HPGD (15-hydroxyprostaglandin dehydrogenase): biochemical pActivity 4.5
- KDM4E (lysine demethylase 4E): biochemical pActivity 4.6
- KMT2A (lysine methyltransferase 2A): biochemical pActivity 5.0
- MAPT (microtubule associated protein tau): biochemical pActivity 4.58
- MEN1 (menin 1): biochemical pActivity 5.0
- NPSR1 (neuropeptide S receptor 1): biochemical pActivity 5.0
- RORC (RAR related orphan receptor C): biochemical pActivity 5.45
